Organism: Homo sapiens
Source: Harmonizome dataset Reactome Pathways
Set type: pathway
Association: protein-pathway associations from curated pathways
Measurement: association by literature curation

Genes (7):
SLC30A1, SLC30A2, SLC30A3, SLC30A5, SLC30A6, SLC30A7, SLC30A8

Set: Zinc efflux and compartmentalization by the SLC30 family
Link: http://www.reactome.org/PathwayBrowser/#/R-HSA-435368
